Transcription factor: ZNF518A (zinc finger protein 518A)
Species: Homo sapiens
Database: ChEA3 tissue library, cervix
Content: genes co-expressed with the factor in samples of this tissue

Co-expressed genes (300):
BMS1P2, RP11-572F4.1, TMEM260, CCDC150P1, HNRNPA1P76, RAB40A, RP11-458D21.5, CSNK1A1P1, ULK4P2, FAM231D, STRIP1, ADAM20, RP11-574K11.31, CTB-20D2.1, PARGP1, CCDC180, RP11-701H24.9, H2BP2, KIF28P, BLID, HMGN2P35, TAS2R12P, FGF14, CTD-2104P17.1, ANKRD20A17P,
AGAP5, RP11-124L9.6, RP11-495P10.10, RP11-686G8.1, CTC-250P20.2, RP11-23J9.7, RBBP4P2, RFX4, RP4-533D7.3, AKAP17BP, BMS1P4, RPSAP41, MRPL35P3, HMGN2P38, CTB-16J4.1, SSPOP, ENO4, KCNJ10, SEPTIN7P6, AC130709.1, MRPS6P2, RPL13P6, RP11-472I20.5, RP11-144C15.1, CCDC196,
OR5BK1P, SMURF2P1, RP11-100G15.12, RP11-98L12.2, CSNK1G1, TUBA3D, AC097374.2, RP11-73B2.6, RP11-741G21.1, RP11-322N21.2, CTD-2547E10.6, RP11-848G14.2, RAB28P5, RP11-403I13.9, RP11-505K9.4, RP11-404P21.9, GPR79P, PTP4A1P6, RP11-1223D19.1, AC016582.2, RP5-937E21.8, PLGLB2, RP11-613H2.1, FXYD2, RP1-131F15.2,
RP11-15B24.3, ENDOU, RP11-508N22.9, INSL6, DLGAP2, CCDC179, RP11-848P1.9, KRT18P60, MGAM2, BMS1P21, UGT2B7, ZNF705A, PFN1P8, OR52V1P, YWHAEP7, AC096579.13, CTD-2285G11.1, FAM86HP, RP11-433C9.3, REG3A, FXYD6-FXYD2, ACSM5P1, UGT2A3, OR5BT1P, DEFB109B,
RFLNA, DEFB109A, TRBV27, ANTXRLP1, RP11-84A14.6, CSPG4P5, PRSS2, PPP1R2P2, CADM3, UBE2Q2P11, RSU1P3, SPINK7, MRPL42P4, RP11-65B7.2, NUS1P2, FAM91A3P, RP11-522B15.6, MUC22, WEE2, SMIM10L2A, IGKJ2, PRSS51, IGKJ1, SAA2-SAA4, MYCN,
CLDN34, TRGV1, DEFB109D, H3P4, RNF186, RP11-481L19.3, LCE3D, ADAD2, ZNF727, ACSM4, HMGN2P15, HMGB1P35, RP11-885B4.2, OR2A1, HNRNPA1P62, PGAM2, PNOC, UBE2Q2P6, ANKRD62P1, H3-7, AC055876.1, RP11-166N6.3, RP11-113C12.4, AC023908.1, ADH1C,
RPS3AP34, RP11-119J18.1, PPP1R2P1, C14orf180, ACR, IGKJ4, GPAA1P1, TMEM238L, CYP4F25P, SHISA6, LDC1P, IDSP1, RP11-182J1.14, FAM3D, RP11-844P9.2, ADH1A, OFD1P6Y, AC131097.4, ADAM20P1, LINC02572, RP11-402G3.5, SPTLC1P1, OR7E101P, HCG22, RP11-340E6.1,
HSFY2, NTF3, RP11-74M13.5, CDX1, TDH, AL365273.1, FMO2, AC005779.2, SYT14P1, RP11-236F9.2, RP11-100G15.10, KRTDAP, FAM86FP, GLUD1P6, PARP4P3, TRGV2, CEACAM20, ACSM1, PPP1R2B, PCBP2P1, CRNN, XKR7, RP11-403I13.4, CAPN3, RP11-266K4.1,
CYP4F24P, RP11-369J21.13, CDR1, RP11-1223D19.2, RP11-574E24.3, RP13-210D15.4, BP-2171C21.2, GUCY2C, RP11-382B18.5, PFN1P3, BP-2189O9.2, RP11-211N8.3, FAM238A, CYP2G1P, PFN1P4, RP11-206L10.8, RPL23AP51, FAM90A12, KRT1, OR52H2P, CTD-2666L21.1, SIGLEC6, AC004381.8, SPDYE18, NRXN1,
PRAC2, RP11-586K12.13, ACOT6, TRIM26BP, RAB44, RP13-210D15.9, GOLGA8M, AF011889.5, FAM90A1, HMGN2P27, RP11-303G3.6, CTD-2313N18.7, RP11-301M17.1, DSG1, FAM187B2P, RP11-1036E20.7, AC007875.2, INHCAP, PFN1P10, SFTA2, LINC03124, RP11-401E9.3, C1QTNF9, TPTE2P5, CFAP47,
RP4-809F18.1, GCSHP3, MS4A15, PGBD4P3, SIGLEC17P, ZNF729, GRIFIN, CA3, MUCL3, TSSK1B, RP1-172N19.1, NKAPP1, ACSM5, GRM5, TBC1D26, ZNF337, AC090958.5, LINC02881, RP11-231C14.6, DPYS, PKHD1L1, NKX6-2, RP11-553K23.2, RP11-96C23.11, GLUD1P2,
MED28P7, MYBPC1, RP11-343C2.7, RP11-141C7.2, RP11-672F9.1, SPDYE15, GXYLT1P4, OR6F1, FAM25G, CFAP99, RP11-262H14.11, OR2A4, RP11-307N16.6, EEF1DP7, SLC6A21P, TEX26, FXYD6, RAB6C-AS1, FAM90A2P, RP11-690I21.3, RP11-403P17.5, TSPEAR, OR5AH1P, MIPEPP3, AC009120.3
